Dysautonomia
Homo sapiens, Enrichr library GeDiPNet 2023

Set type: genes associated with a disease
Resource: http://gedipnet.bicnirrh.res.in/

Genes (90):
- AAAS (aladin WD repeat nucleoporin)
- AARS1 (alanyl-tRNA synthetase 1)
- AKAP9 (A-kinase anchoring protein 9)
- ANK2 (ankyrin 2)
- ARID1B (AT-rich interaction domain 1B)
- ASCL1 (achaete-scute family bHLH transcription factor 1)
- B2M (beta-2-microglobulin)
- BRAT1 (BRCA1 associated ATM activator 1)
- BSCL2 (BSCL2 lipid droplet biogenesis associated, seipin)
- CALM1 (calmodulin 1)
- CALM2 (calmodulin 2)
- CAV3 (caveolin 3)
- CCT5 (chaperonin containing TCP1 subunit 5)
- CHRNA3 (cholinergic receptor nicotinic alpha 3 subunit)
- CISD2 (CDGSH iron sulfur domain 2)
- COQ2 (coenzyme Q2, polyprenyltransferase)
- CPT2 (carnitine palmitoyltransferase 2)
- DNAJC6 (DnaJ heat shock protein family (Hsp40) member C6)
- ECE1 (endothelin converting enzyme 1)
- ELP1 (elongator acetyltransferase complex subunit 1)
- FBXO7 (F-box protein 7)
- FIG4 (FIG4 phosphoinositide 5-phosphatase)
- FMR1 (fragile X messenger ribonucleoprotein 1)
- GABBR2 (gamma-aminobutyric acid type B receptor subunit 2)
- GARS1 (glycyl-tRNA synthetase 1)
- GLA (galactosidase alpha)
- HNRNPUL2-BSCL2 (HNRNPUL2-BSCL2 readthrough (NMD candidate))
- HOXD10 (homeobox D10)
- HTRA2 (HtrA serine peptidase 2)
- KCNE1 (potassium voltage-gated channel subfamily E regulatory subunit 1)
- KCNE2 (potassium voltage-gated channel subfamily E regulatory subunit 2)
- KCNH2 (potassium voltage-gated channel subfamily H member 2)
- KCNJ5 (potassium inwardly rectifying channel subfamily J member 5)
- KCNQ1 (potassium voltage-gated channel subfamily Q member 1)
- KIF1A (kinesin family member 1A)
- LIFR (LIF receptor subunit alpha)
- LMNA (lamin A/C)
- LMNB1 (lamin B1)
- LRRK2 (leucine rich repeat kinase 2)
- LRSAM1 (leucine rich repeat and sterile alpha motif containing 1)
- MFN2 (mitofusin 2)
- MORC2 (MORC family CW-type zinc finger 2)
- MPZ (myelin protein zero)
- MTHFS (methenyltetrahydrofolate synthetase)
- NOS1AP (nitric oxide synthase 1 adaptor protein)
- P4HTM (prolyl 4-hydroxylase, transmembrane)
- PARK7 (Parkinsonism associated deglycase)
- PHIP (PHIP subunit of CUL4-Ring ligase complex)
- PHOX2B (paired like homeobox 2B)
- PINK1 (PTEN induced kinase 1)
- PMP22 (peripheral myelin protein 22)
- PODXL (podocalyxin like)
- POLR3A (RNA polymerase III subunit A)
- PRKN (parkin RBR E3 ubiquitin protein ligase)
- PRNP (prion protein (Kanno blood group))
- QRICH1 (glutamine rich 1)
- RET (ret proto-oncogene)
- RETREG1 (reticulophagy regulator 1)
- SCN10A (sodium voltage-gated channel alpha subunit 10)
- SCN11A (sodium voltage-gated channel alpha subunit 11)
- SCN3A (sodium voltage-gated channel alpha subunit 3)
- SCN4B (sodium voltage-gated channel beta subunit 4)
- SCN5A (sodium voltage-gated channel alpha subunit 5)
- SCN9A (sodium voltage-gated channel alpha subunit 9)
- SLC18A2 (solute carrier family 18 member A2)
- SLC25A46 (solute carrier family 25 member 46)
- SLC52A2 (solute carrier family 52 member 2)
- SLC52A3 (solute carrier family 52 member 3)
- SNCA (synuclein alpha)
- SNTA1 (syntrophin alpha 1)
- SOX10 (SRY-box transcription factor 10)
- SPTLC1 (serine palmitoyltransferase long chain base subunit 1)
- SPTLC2 (serine palmitoyltransferase long chain base subunit 2)
- ST20-MTHFS (ST20-MTHFS readthrough)
- TCF4 (transcription factor 4)
- TPSAB1 (tryptase alpha/beta 1)
- TRDN (triadin)
- TRPV4 (transient receptor potential cation channel subfamily V member 4)
- TSPYL1 (TSPY like 1)
- TTR (transthyretin)
- TUBB3 (tubulin beta 3 class III)
- TXN2 (thioredoxin 2)
- UCHL1 (ubiquitin C-terminal hydrolase L1)
- USH2A (usherin)
- USP7 (ubiquitin specific peptidase 7)
- VPS11 (VPS11 core subunit of CORVET and HOPS complexes)
- VPS13C (vacuolar protein sorting 13 homolog C)
- WDR45 (WD repeat domain 45)
- WFS1 (wolframin ER transmembrane glycoprotein)
- WNK1 (WNK lysine deficient protein kinase 1)
